NANOGNB (NANOG neighbor homeobox)
Homo sapiens, ChEA3 tissue library, retina

Content: genes co-expressed with the factor in samples of this tissue

Co-expressed genes (300):
CELA3B, RP11-76N22.1, HAAO, PKD2L2, SLC71A3P, IGHVII-28-2, AL645728.1, ERN2, LRRC71, IQANK1, ABHD1, DIP2C-AS1, RP11-34P1.1, ZBP1, RP11-368M16.6, RP11-809N15.3, AKR7L, SMIM8, ANKRD18DP, ANKRD7, USP17L7, C1orf146, ART4, PMCHL1, PRORY,
IL10, POU5F1B, NAA11, AC090154.1, RNF222, CFAP74, ZIK1P1, EHMT1, AL691477.1, KCNA7, SLC22A20P, TFF2, SLC3A1, RP11-203I2.2, LILRA2, METTL21A, KLB, PADI4, ZP3, GPAA1P2, ACSM6, SLC5A9, CAMKMT, TM4SF20, SPIB,
PDZD9, GTF2IP7, RP11-347C12.3, ACOT11, RP11-597G23.1, DRC12, RSPH10B2, RP11-503N18.5, RP11-99A14.1, INSL6, NUDT6, AL365202.1, SLC60A2, WDR97, AC010287.1, AC104304.4, CAPN8, RP11-358L22.2, RP5-961K14.2, C4BPA, POTEM, ABCC13, LYPD4, CELP, RBM22P2,
CRIPTO, SLIRP-OT1, BCL2L14, ST3GAL6, PRKAR1AP1, FAM194C, CNNM2, CTB-167G5.6, RP11-64D22.1, ESYT3, TMPRSS11B, DMP1, OR7E129P, DTNB, RP11-512F24.1, CDK4P1, RGMA, PLA2G2F, TRUB2, FGF23, CTD-2557P19.4, GCM1, TMEM150B, RP11-362F19.2, DNAH12,
SPDYE10, MFSD2B, LILRA5, AC073657.1, LPAR4, AC012454.4, SPRR4, KLRG1, CCDC27, RP11-346I3.2, SDR16C6P, APOF, DPEP3, BNIP3P28, RP11-803B1.2, RP11-1023L17.2, PLAC8, MTATP6P31, RP11-484L7.2, DNAAF1, RP11-629F19.1, BTBD9, PABPC1P11, MTCYBP23, C6orf163,
GSTA9P, OR8J1, CDC20B, IHO1, MPLKIP, IGSF5, AC084121.17, DEFB108A, RP11-507M3.1, METTL21EP, POM121L3P, LINC00431, WASF1P1, CATIP, RP11-989E6.11, ATP6V0E1P2, RP11-820K3.3, GGT1, CLLU1, MTND1P9, SAGE4P, LIN28A, AC000367.1, HACD4, IGSF22,
RP11-1113L8.7, LRRC10, ELOCP33, HNRNPA3P5, RP11-648O15.1, HNRNPA3P9, OR4C4P, SCLY, RP11-848G14.5, GSTT4, ZIM3, HNRNPA1P76, PABIR3, RP11-452D2.2, ZNF346, RP11-231P20.2, RP11-24M17.5, ECT2L, TMPRSS12, SH2D6, SLC22A11, RPL23AP35, TMPRSS15, IGHG2, RASEF,
FAM3B, RP11-216M21.1, DHRS12, GJD4, LCN15, MDS2, POU5F2, WAS, WFDC8, UNGP1, MTCO1P31, HNF1A, IZUMO1, CTD-3006G17.2, CCL22, AC115283.1, CYP1A2, RP11-551L14.4, SYTL1, IGLC2, AC002429.5, CHMP1B2P, RP11-1267H10.2, RPUSD3, PATE3,
RP11-483G21.3, RP11-147B8.4, CRLF2, VENTXP4, RP3-468K18.7, TRPV3, ZG16, ASB14, AC004953.1, CES3, RP11-681L4.2, RP11-497H16.7, HSH2D, RP11-10O17.1, CPXCR1, RP11-390M11.1, PSPN, TMPRSS2, FBXW12, PON3, SLC15A5, ACTR3C, OR4C13, USP17L15, FBXO40,
CTBP2P1, NCF1, ADH4, PGM5P2, OTUD6A, ACSBG2, ANKRD44, SETMAR, PAEP, GPR65, ZNF90P1, MTCO1P4, ACTR3B, RP5-859M6.1, ZBTB3, RP11-570L14.1, PCDHA9, RP11-617J18.1, NUDT9, RP5-994D16.11, FFAR2, USP26, HMGB1P4, SUN5, KRTAP9-6,
HYAL4, TRAPPC3L, OR2T7, KIR2DL1, ARGFXP2, SLC47A1, SPATA17, C10orf143, RINL, MYO1F, AACS, GALR1, HTR3B, TSSC2, SLCO4C1, KLC3, CCDC24, C17orf78, RP11-531F16.3, APOC1P1, RP11-333E13.4, NYAP2, LY9, BPIFA3, RP11-453N18.1,
RP11-157L3.11, CPT2, PRDM14, BNIP3P37, FAM106A, RP11-441A11.1, GIMAP1, CLN5, ASPA, ADGRE2, INMT, ASB11, SLC22A25, KLK14, KB-1980E6.2, AC131263.1, MCEMP1, ACSBG1, C2orf81, SAMD13, OR7E10P, RPL7L1P1, KCNE1, ZNF665, BTBD7P1
